auxotrophy
Candida albicans SC5314, Candida Genome Database phenotype annotations

The inability of an organism to synthesize a specified organic compound required for its growth.

Identifier: APO:0000097
Parent terms: is a nutrient utilization
Child terms with annotated genes: auxotrophy (arginine) (4); auxotrophy (tryptophan) (1); auxotrophy (homoserine) (1); auxotrophy (L-lysine) (3); auxotrophy (glutathione) (1); auxotrophy (adenine) (6); auxotrophy (ethanolamine) (1); auxotrophy (methionine) (6); auxotrophy (unsaturated fatty acid) (1); auxotrophy (heme) (1); auxotrophy (uridine) (1); auxotrophy (fatty acid) (1); auxotrophy (histidine) (2); auxotrophy (cysteine) (1); auxotrophy (leucine) (1); auxotrophy (hemin) (1); auxotrophy (riboflavin) (1); auxotrophy (inositol) (1)
Aspect: observable

Genes whose perturbation gives this phenotype (2):
- GUA1 (GMP synthase (glutamine-hydrolyzing)): null, homozygous diploid, classical genetics PMID:20082641
- NMT1 (glycylpeptide N-tetradecanoyltransferase): reduction of function, unknown ploidy, classical genetics, mutant shows decreased affinity for substrate, and activity is required for growth PMID:9043113

Further genes annotated to more specific terms (33):
GCS1, TRX1, ARG4, MET15, GRF10, BAS1, HEM3, FAS2, ADE8, LYS2, INO1, LYS4, CHO1, ARG5,6, ADE1, ADE2, ARG1, HIS4, TRP1, MET1, HEM1, HIS1, URA3, MET6, CBF1,
RIB1, SPT23, HOM6, LYS1, ADE5,7, LEU2, ARG100, MET
